Organism: Homo sapiens
Source: Gene Ontology annotations
Aspect: molecular function
Evidence codes: IBA biological aspect of ancestor; IDA direct assay; IEA electronic annotation; ISS sequence or structural similarity

Genes annotated directly (4):
- NME1 (NME/NM23 nucleoside diphosphate kinase 1): enables, ISS; IEA
- NAA80 (N-alpha-acetyltransferase 80, NatH catalytic subunit): enables, IDA PMID:10644992; IBA
- PANK3 (pantothenate kinase 3): enables, IDA PMID:17631502; IDA PMID:20797618; IDA PMID:27555321; IDA PMID:30927326
- PANK1 (pantothenate kinase 1): enables, IDA PMID:17631502

Shown not to apply (1):
- TAF1 (TATA-box binding protein associated factor 1): enables, IDA PMID:24927529

GO term: acetyl-CoA binding
Binding to acetyl-CoA, an acyl-CoA having acetyl as its S-acetyl component.
Identifier: GO:1905502
Synonyms: acetyl-coenzyme A binding
Parent terms: is a acyl-CoA binding
